Gene set: cd6
Organism: Homo sapiens
Source: Harmonizome dataset GeneRIF Biological Term Annotations
Set type: biological term
Association: gene-biological term associations from literature-supported statements describing functions of genes
Measurement: association by literature curation
CD6 molecule. This gene encodes a protein found on the outer membrane of T-lymphocytes as well as some other immune cells. The encoded protein contains three scavenger receptor cysteine-rich (SRCR) domains and a binding site for an activated leukocyte cell adhesion molecule. The gene product is important for continuation of T cell activation. This gene may be associated with susceptibility to multiple sclerosis (PMID: 19525953, 21849685). Multiple transcript variants encoding different isoforms have been found for this gene. [provided by RefSeq, Dec 2011] (NCBI Entrez Gene Database, 923)

Genes (10):
- NCAM1 (neural cell adhesion molecule 1)
- STXBP6 (syntaxin binding protein 6)
- SRSF1 (serine and arginine rich splicing factor 1)
- CD6 (CD6 molecule)
- LGALS1 (galectin 1)
- LCP2 (lymphocyte cytosolic protein 2)
- LGALS3 (galectin 3)
- IRF8 (interferon regulatory factor 8)
- ALCAM (activated leukocyte cell adhesion molecule)
- TNFRSF1A (TNF receptor superfamily member 1A)
